# MYCL (MYCL proto-oncogene, bHLH transcription factor)

Organism: Homo sapiens
Source: ChEA3 tissue library, osteoblast
Content: genes co-expressed with the factor in samples of this tissue

Co-expressed genes (300):
JPH1, MPO, HMX1, IGFBPL1, XIRP2, LBX1, MYOG, ARPP21, POU4F1, LHX6, CAMKV, HOXB5, HOXB6, CDH15, BECN2, OR2W3, NCAPGP2, WT1, MYL2, MEPE, PAX7, F13A1, HOXB8, MNX1, RP6-24A23.6,
KCNH2, DUSP9, TAC3, C6orf15, VGLL2, GATA5, SHD, AC006548.26, AC073464.11, AP000362.1, CASP1P1, CH17-60O17.1, CH17-60O17.4, CTD-2272G21.1, CTD-2526L21.2, CTD-2587H24.4, CTD-2651B20.2, DUX4L10, DUX4L11, DUX4L14, DUX4L15, ENSAP3, FAM8A3P, FGFR1OP2P1, GKN3P,
HBZ, HMGB1P29, IGHV3-42, IGHV3-79, IGLV3-29, IGLV7-46, KRTAP8-2P, MAGEB2, MGAT2P1, MRPL50P1, MTCO2P4, MYCLP2, NCOR1P3, OR8S21P, PPP1R2P5, RP11-1149M3.2, RP11-130N24.2, RP11-16F15.4, RP11-179A10.3, RP11-197B12.1, RP11-294C11.11, RP11-294C11.3, RP11-300I6.5, RP11-366M4.14, RP11-432M8.19,
RP11-544M22.3, RP11-636N17.1, RP11-983G14.2, RP4-607J2.1, RPP40P2, SSR1P2, TRBV12-2, TRIM43CP, UGT1A5, USP17L12, USP17L21, VDAC1P12, VN1R91P, CYP4F32P, GAGE12C, GAGE12D, LA16C-349E11.1, RP11-408E5.4, RPL7P3, UNCX, PPP1R26P3, RP1-66C13.4, TRIM51BP, MYF5, IRS4,
MYOD1, MYL1, RP1-302G2.5, RAPSN, NGFR, XAGE1A, BPIFA1, OR10R3P, GABRA3, ASB5, ELMOD1, FNDC5, BEND4, PRRT4, FOXD3, ELAVL2, CKM, CHRND, ACTC1, RP11-320N7.1, AC006022.4, AF238380.8, FAM166AP1, FGF4, FIGLA,
IL6RP1, MS4A13, OR7E83P, RP11-230C9.1, RP5-1100H13.3, RP5-831C21.1, SPIC, TRIM49D1, YY1P1, GPR179, SGCA, TNNI1, NNAT, MYMK, MYH7, L1CAM, ACTB, ADGRA1, CHRNA1, ALPK3, UTF1, PRAME, HOXB9, AVPR2, SMYD1,
SBK2, WNT3A, MSTN, MYBPC1, HOXB3, MGAT5B, FLT4, NPY5R, NKX2-1, NES, PAGE2, SOX21, CIR1P2, GALNT13, NKX2-4, NOP56P2, UTS2R, MAGEB6, KCNQ2, MMP9, SOX8, LRRC17, EPHA7, MYL11, CDX2,
SFRP5, KLK8, KLHL41, GZMB, CT45A10, RP11-775A1.2, ACTA1, CBFA2T3, FXYD6, BMP7, RP11-723C11.2, PRR35, CAV3, MYO18B, NRAP, MATK, PRDM13, FAM163B, SAGE1, HS3ST5, TNNT2, TNFRSF13C, MYO3A, PITX3, DUSP13B,
FITM1, SP9, MB, TNNC1, TCF15, DUX4L13, GH2, IGHVII-65-1, ILF3, HAND1, TP73, MYBPH, VASH2, MYF6, NKX3-2, OLIG2, MEIOB, SFTA3, LYPD6, PAGE5, RASGRF1, KLHL40, CHRNG, MAGEA1, GATA4,
MAGEA2, FGFR4, GABRQ, CHRNA4, AMH, PRF1, TRIM58, RP11-551L14.8, COX6A2, GATM, MAPK15, MAGEA4, CDK5R1, TRGV2, NUP210P1, RP11-169D4.4, RPL23AP28, HOOK1, MEGF10, DOK7, CRPP1, RP11-641A6.8, HOXB4, SMPX, XIRP1,
NKAIN4, KCNJ4, AC079987.2, RP13-26D14.2, RBFOX1, TNNT3, RP1-85D24.1, OR4F4, NCAM1, ST8SIA4, EN2, CRACD, PRPH, CYP4F22, LHX1, OR2T8, FOLR1, POU3F2, ARHGAP4, NPY, RP5-862P8.2, SPTBN2, LMNB1, ARHGAP40, RP11-415I12.2,
CA2, FXYD6-FXYD2, NKX1-2, TOP2A, MUSK, IGKV1OR-2, GPC2, BCAN, LTK, LAD1, HJV, TIE1, KCNN3, RTN4R, CHRNB1, QRFPR, HEY1, TMEM235, JAKMIP1, RP11-793I11.1, DLL1, LIN28B, PIK3AP1, TBX20, RBM24
